Organism: Bos taurus
Source: Gene Ontology annotations
Aspect: biological process
Evidence codes: IBA biological aspect of ancestor; IEA electronic annotation

Genes annotated directly (4):
- LIG4 (DNA ligase 4): involved in, IBA; IEA
- POLD1 (DNA polymerase delta 1, catalytic subunit): involved in, IBA; IEA
- POLD3 (DNA polymerase delta 3, accessory subunit): involved in, IBA
- POLE (DNA polymerase epsilon, catalytic subunit): involved in, IEA

GO term: nucleotide-excision repair, DNA gap filling
Repair of the gap in the DNA helix by DNA polymerase and DNA ligase after the portion of the strand containing the lesion has been removed by pyrimidine-dimer repair enzymes.
Identifier: GO:0006297
Parent terms: is a DNA metabolic process; part of nucleotide-excision repair
